# alpha-Ecdysone

Organism: Homo sapiens
Source: DSigDB
Evidence: text mining of abstracts

Genes named with it (12):
- NR4A1 (nuclear receptor subfamily 4 group A member 1): PMID 24394433, 21980261, 20463884, 22000904, 20416316, 24945490
- INSR (insulin receptor): PMID 23830810, 23651929, 21420972, 24550835, 24845618
- HSPA4 (heat shock protein family A (Hsp70) member 4): PMID 24878782, 24406661, 20089296, 23684738, 21684242
- NR5A2 (nuclear receptor subfamily 5 group A member 2): PMID 23069846, 22393011, 22366249, 24051228, 24468295, 22638575
- SLC25A20 (solute carrier family 25 member 20): PMID 20152837, 23873076, 21901121, 20231890, 20430856, 20929459
- PHETA1 (PH domain containing endocytic trafficking adaptor 1): PMID 21385730, 22913798, 23811219, 23811219, 23811219, 20430856
- CYP2B6 (cytochrome P450 family 2 subfamily B member 6): PMID 21637834, 22574182, 22687472, 25017052, 24055487, 24007644
- RORC (RAR related orphan receptor C): PMID 24945799, 22913798, 20100334, 22125592, 24068890
- INS (insulin): PMID 23477723, 24617986, 24902837, 22751499, 24489769, 24133450
- MTOR (mechanistic target of rapamycin kinase): PMID 24133450, 22984508, 24026119, 22654869, 25072638
- TRAF3 (TNF receptor associated factor 3): PMID 24406661, 20044018, 20089296, 21684242, 24517229
- CYGB (cytoglobin): PMID 21980261, 22574182, 22465741, 19682519, 23007959, 22623282
